Gene list: STAC
Species: Homo sapiens
Database: Harmonizome dataset Pathway Commons Protein-Protein Interactions
Description: SH3 and cysteine rich domain.  (NCBI Entrez Gene Database, 6769)
Link: http://www.ncbi.nlm.nih.gov/gene/6769
Set type: interacting protein
Association: protein-protein associations from low-throughput or high-throughput protein-protein interaction data
Measurement: association by data aggregation

Genes (11):
- APP (amyloid beta precursor protein)
- FBXO25 (F-box protein 25)
- LIMD1 (LIM domain containing 1)
- LMNA (lamin A/C)
- LRRK2 (leucine rich repeat kinase 2)
- NCKIPSD (NCK interacting protein with SH3 domain)
- NEDD4L (NEDD4 like E3 ubiquitin protein ligase)
- PARP2 (poly(ADP-ribose) polymerase 2)
- TRIP6 (thyroid hormone receptor interactor 6)
- TRMO (tRNA methyltransferase O)
- YWHAE (tyrosine 3-monooxygenase/tryptophan 5-monooxygenase activation protein epsilon)
